Drugs and their targets in the Therapeutic Target Database (DSigDB)
Organism: Homo sapiens

CHEMBL594298: inhibitor of PARP1
CHEMBL126167: inhibitor of PARP1
2-ethylquinoline-8-carboxamide: inhibitor of PARP1
CHEMBL594596: inhibitor of PARP1
3-aminobenzamide: inhibitor of PARP1
129075-56-5: inhibitor of PARP1
CHEMBL541203: inhibitor of PARP1
CHEMBL419499: inhibitor of PARP1
DNC000371: inhibitor of PARP1
CHEMBL481591: inhibitor of PARP1
CHEMBL341142: inhibitor of PARP1
benzo[c][1,5]naphthyridin-6(5H)-one: inhibitor of PARP1
3-(4-CHLOROPHENYL)QUINOXALINE-5-CARBOXAMIDE: inhibitor of PARP1
5'-o-{[({[(1r,2r,3s,4r)-4-(3-carbamoylpyridinium-1-yl)-2,3-dihydroxycyclopentyl]methoxy}phosphinato)oxy](hydroxy)phosphoryl}adenosine: inhibitor of PARP1
KU-58684: inhibitor of PARP1
3-Pyridine(carboxamide-15N): drug s of PARP1
MK4827 hydrochloride: inhibitor of PARP1; drug s of PARP1
EB 47: inhibitor of PARP1
3-Methoxybenzamide: inhibitor of PARP1
4-Iodo-3-nitrobenzamide: inhibitor of PARP1; drug s of PARP1
CHEMBL190895: inhibitor of PARP1
CHEMBL201723: inhibitor of PARP1
CHEMBL471966: inhibitor of PARP1
CHEMBL380940: inhibitor of PARP1
CHEMBL361489: inhibitor of PARP1
CHEMBL134022: inhibitor of PARP1
AGN-PC-077IOQ: inhibitor of PARP1
CHEMBL1099295: inhibitor of PARP1
CHEMBL504998: inhibitor of PARP1
CHEMBL370045: inhibitor of PARP1
CHEMBL127101: inhibitor of PARP1
CHEMBL1094952: inhibitor of PARP1
KU-0058948: inhibitor of PARP1
3-hydroxybenzamide: inhibitor of PARP1
CHEMBL594759: inhibitor of PARP1
Rucaparib phosphate: inhibitor of PARP1; drug s of PARP1
CHEMBL1094953: inhibitor of PARP1
CHEMBL370869: inhibitor of PARP1
SureCN568027: inhibitor of PARP1; drug s of PARP1
5-METHOXYINDOLE: inhibitor of PARP1
